Organism: Homo sapiens
Source: ChEA3 tissue library, pancreas
Content: genes co-expressed with the factor in samples of this tissue

Co-expressed genes (300):
GZMA, CD244, FGFBP2, AIF1, LCP2, PIK3CG, APBB1IP, GIMAP8, NKG7, PLEK, GIMAP5, TFEC, GIMAP6, GZMB, AC013264.1, PRF1, DOCK2, MEF2C, CX3CR1, C19orf38, FYB1, MORC3, FLI1, TIPE2, CD48,
GZMH, LILRA1, ARHGEF6, CST7, TRAT1, GIMAP7, GVINP1, GIMAP1, CYTIP, TBX21, NCR3, XXBAC-BCX360G3.2, XXBAC-BPG554J19.2, PRKCQ, ABI3, ZNF831, FLACC1, KLRB1, CLECL1, EVI2B, TXK, ERG, CALHM6, IKZF1, TAGAP,
AC079325.6, GIMAP4, ARHGAP25, SASH3, CCL14, AL078584.1, ANO2, LRRK2, HCK, RCSD1, C1orf115, EVI2A, ZEB2, FGR, CEACAM21, IL16, NCF1B, TYROBP, BTK, CYRIA, DOCK8, IRAG2, GNGT2, SNX20, BIN2,
TMEM71, SIGLEC9, PPP1R16B, FASLG, FCGR3A, PHOSPHO1, TASL, PIK3R5, PIP4K2A, IRF8, GIMAP2, GAPT, RASSF2, PTPN22, JAML, ARHGDIB, IPCEF1, LYN, SLA, STK17B, MNDA, CASP1, GMFG, PREX2, SAMSN1,
NFE2, LY86, SKAP1, CD52, BCL2A1, PILRA, CXCR1, ADGRE1, AC009950.1, STX11, DOK2, FCER1G, SCLT1, CELF2, SH2D1A, MBNL3, MYL4, PYHIN1, PRKCB, ZNF366, FPR1, GYPC, WAS, SH2D1B, C1orf162,
SP140, TXLNB, WIPF1, GAB3, CD247, MPEG1, CD2, H4C13, NHSL2, HCLS1, TRAC, IRAK3, GPR174, LCP1, NCF4, PCMTD1, H4C6, STAP1, EPB41, TRGV7, RAB8A, BCL11B, MYO1G, NCF1, RIPOR2,
TRAF3IP3, P2RY10, DTHD1, TNFSF8, CYBB, RP11-206L10.8, FAM107A, H3C11, STK4, P2RY13, NCF2, LSP1, MYCT1, GPR65, BANK1, NCKAP1L, GNLY, FCGR3B, FAM13B, CLEC12A, BCL2, CD5L, AC005086.3, ARHGAP9, GPSM3,
ZNF75A, STK10, SIGLEC7, FCRL6, FAM78A, ADGRE3, TRGV8, KLRC4-KLRK1, TPO, HBA2, LILRA4, TRGC1, H2AC8, JAK2, MOB3A, NIN, KLF1, DEFA3, TBC1D31, APOL3, RASSF3, SIGLEC17P, FGL2, RASGRP4, CD300A,
RP11-849F2.7, CRTAM, ICAM3, BCL6B, SLAMF6, GYPA, ZEB1, IL2RB, SLFN14, THEMIS, TRGC2, SEPTIN6, DAPP1, PTPRCAP, MYO1F, CD86, SPI1, UBASH3A, PTPRC, H1-3, PSTPIP2, LYL1, SH2D3C, MIER1, S100A9,
C11orf21, BTLA, MEFV, TRAK2, TRIM58, CD53, PRKCH, AQP9, TNMD, ATP8B4, SPIC, FABP4, FAM30C, FRMD3, BTNL10P, RAB8B, MATK, ARHGAP15, IFNG, CCDC69, CDYL, CA1, GBP5, LRRC25, DNASE1L3,
CASP5, IRF4, CTB-133G6.1, H2BC7, FCN1, CCL4, S100A12, ANP32B, SPTA1, AKNA, CTSW, ITGA4, PAGE2B, RAP1B, MAP3K7CL, CD160, UBE2Q2, CLEC10A, NFATC2, CLC, MBNL1, CD28, RP11-632K20.7, H3C10, TKTL1,
MAX, L3MBTL3, S100A8, CAVIN2, H2AC14, GFI1B, RP4-576H24.2, HBA1, CLEC7A, NRGN, KLRF1, GIT2, BMS1P7, ZCCHC7, YY1AP1, AOAH, TRGV9, LST1, FNBP1, H2BC14, OR2W3, NFATC3, CCL5, NLRC4, IFIT1B

Transcription factor: MEOX2 (mesenchyme homeobox 2)
